Organism: Homo sapiens
Source: miEAA, miRTarBase mature

microRNAs (17):
hsa-miR-5088-3p, hsa-miR-340-5p, hsa-miR-4753-3p, hsa-miR-513c-3p, hsa-miR-29a-3p, hsa-miR-586, hsa-miR-491-3p, hsa-miR-6821-3p, hsa-miR-4638-5p, hsa-miR-6790-3p, hsa-miR-2117, hsa-miR-640, hsa-miR-6809-3p, hsa-miR-3606-3p, hsa-miR-433-3p, hsa-miR-1307-3p, hsa-miR-513a-3p

microRNA set: ITIH5
